Organism: Mus musculus
Source: Gene Ontology annotations
Aspect: biological process
Evidence codes: IEA electronic annotation; IMP mutant phenotype; ISO sequence orthology

Genes annotated directly (3):
- Polb (polymerase (DNA directed), beta): acts upstream of or within, IMP PMID:24388753
- Aicda (activation-induced cytidine deaminase): involved in, IEA; ISO
- Ctnnbl1 (catenin, beta like 1): involved in, IEA; ISO

Further genes annotated to more specific terms (46):
Polq Exosc6 Hmces Yy1 Icosl Exo1 Nfkbiz Pcyt1a Cd40lg Sanbr Nuggc Prkdc Pms2 Shld1 Tcf3 Ung Foxp1 Samhd1 Cyren Rev1 Ercc1 Smc4 Nhej1 Ncaph Mad2l2
Ccr6 Shld2 Rnf168 Hspd1 Msh6 Polm Rnf8 Xrcc4 Exosc3 Mlh1 Shld3 Mcm3ap Smc2 Ezh2 Msh2 Swap70 Batf Msh3 Ighd Lig4 Nbn

GO term: somatic diversification of immunoglobulins
The somatic process that results in the generation of sequence diversity of immunoglobulins.
Identifier: GO:0016445
Synonyms: somatic diversification of antibodies
Parent terms: is a somatic diversification of immune receptors; part of immunoglobulin production
Child terms with annotated genes: somatic diversification of immunoglobulins involved in immune response (27); somatic hypermutation of immunoglobulin genes (16); somatic recombination of immunoglobulin gene segments (36)
